Disease: IgE RESPONSIVENESS, ATOPIC
Species: Homo sapiens
Database: DisGeNET, curated associations
UMLS: C1840253
Class: Disease or Syndrome

Associated genes (5):
- MS4A2 (membrane spanning 4-domains A2): score 0.30; CTD; 0 papers
- IL4R (interleukin 4 receptor): score 0.30; CTD; 0 papers
- PLA2G7 (phospholipase A2 group VII): score 0.30; CTD; 0 papers
- SPINK5 (serine peptidase inhibitor Kazal type 5): score 0.30; GENOMICS_ENGLAND; 1 papers
- IL21R (interleukin 21 receptor): score 0.30; CTD; 0 papers
